Organism: Homo sapiens
Source: Harmonizome dataset GeneRIF Biological Term Annotations
Set type: biological term
Association: gene-biological term associations from literature-supported statements describing functions of genes
Measurement: association by literature curation

Genes (12):
TNFSF10, IL6, LEPR, EDN1, NOD2, SERPINE1, CD19, MMP9, VCAM1, TIMP1, HTOR, SELE

Gene list: appendicitis
A gastrointestinal system infectious disease that involves inflammation and infection of the appendix caused by the blockage of the lumen with a small, hard piece of stool, a foreign body or worms. Mucus backs up in the appendiceal lumen, causing bacteria that live inside the appendix to multiply. The infection has_symptom pain, in the upper abdomen initially and later in the lower abdomen, has_symptom nausea, has_symptom vomiting and has_symptom fever. (Human Disease Ontology, DOID_8337)
